Organism: Homo sapiens
Source: Alliance of Genome Resources disease annotations
Evidence codes: IAGP association of genotype and phenotype; IEA electronic annotation

Associated genes (2):
- STIM1 (stromal interaction molecule 1): implicated, IAGP | implicated via orthology, IEA based on Stim1 (Mmu)
- ORAI1 (ORAI calcium release-activated calcium modulator 1): implicated via orthology, IEA based on Orai1 (Mmu)

Disease: Stormorken syndrome
A blood platelet disease characterized by thrombocytopathy, thrombocytopenia, mild anemia, asplenia, tubular aggregate myopathy, miosis, headache, and ichthyosis. It has material basis in heterozygous mutation in the STM1 gene on chromosome 11p15. It has an autosomal dominant inheritance pattern.
Identifier: DOID:0060354
Synonyms: thrombocytopathy, asplenia, and miosis
Parent terms: is a autosomal dominant disease; is a ichthyosis; is a blood platelet disease; is a syndrome; is a dyslexia; is a migraine; is a Miosis
